Organism: Homo sapiens
Source: Harmonizome dataset GO Biological Process Annotations 2015
Set type: biological process

Genes (132):
ADGRV1 ALDH7A1 AQP4 ASIC2 ATP2B2 ATP6V0A4 ATP6V1B1 ATP8B1 AXIN1 BARHL1 CACNA1D CASP3 CDH1 CDH23 CDKN1B CDKN2D CEACAM16 CEMIP CHD7 CHRNB2 CLIC5 CLRN1 CNTN5 COCH COL11A1
COL11A2 COL1A1 COL2A1 COL4A3 CRYM DIAPH1 DRGX EML2 ESPN EYA1 EYA4 FAM107B FBXO11 FGFR1 FZD4 GABRA5 GABRB2 GABRB3 GJB2 GJB3 GJB6 GJC3 GPX1 GRM7 GRXCR1
GSDME HEXB HOXA1 ICAM1 IFNG KCNE1 KCNQ1 KCNQ4 KPTN LOXHD1 LRIG1 LRIG2 LRTOMT MAP1A MARVELD2 MYH14 MYO15A MYO1A MYO3A MYO6 MYO7A NAV2 NDP NDUFB9 NIPBL
OTOA OTOF OTOG OTOR OTOS P2RX2 PAX3 PCDH15 PGAP1 PJVK POU3F4 POU4F2 POU4F3 RAB3A RIPOR2 RPL38 SCN8A SERPINB6 SIX1 SLC17A8 SLC1A3 SLC26A4 SLC26A5 SLC52A3 SLITRK6
SNAI2 SOBP SOD1 SPRY2 SPTBN4 SRRM4 TBL1X TBX1 TBX18 TECTA TFAP2A TH THRB TIMM10 TIMM13 TIMM8B TIMM9 TJP1 TMIE TMPRSS3 TPRN TSHZ3 TSPEAR TUB UCN
USH1C USH1G USH2A WDR1 WFS1 WHRN ZNF354A

Gene list: sensory perception of mechanical stimulus
The series of events required for an organism to receive a sensory mechanical stimulus, convert it to a molecular signal, and recognize and characterize the signal. This is a neurological process. (Gene Ontology, GO_0050954)
Link: http://amigo.geneontology.org/amigo/term/GO:0050954
